microRNA set: GO0035269 protein o linked mannosylation
Species: Homo sapiens
Database: miEAA, miRWalk GO mature

microRNAs (3):
hsa-miR-18b-5p, hsa-miR-26b-5p, hsa-miR-615-3p
